BREFELDIN A
Homo sapiens, DGIdb

Targets (7):
- GMNN (geminin DNA replication inhibitor): DTC
- IDH1 (isocitrate dehydrogenase (NADP(+)) 1): DTC
- NFE2L2 (NFE2 like bZIP transcription factor 2): DTC
- NR0B1 (nuclear receptor subfamily 0 group B member 1): DTC
- PAX8 (paired box 8): DTC
- PRNP (prion protein (Kanno blood group)): DTC
- SMAD3 (SMAD family member 3): DTC
